Organism: Homo sapiens
Source: Enrichr library COVID-19 Related Gene Sets 2021
Set type: gene sets from coronavirus studies: infection signatures, host interactors and screen hits
Resource: https://maayanlab.cloud/covid19/

Genes (460):
ANKRD10 KIAA0040 TAP1 AIDA GBP2 SAMHD1 PLEKHA4 IFIH1 STAT3 B4GALT5 ST3GAL1 CXCL17 PPP2R2A UBA6 PI4K2B TRIB2 TMEM62 OSMR STAU1 BST2 TBK1 CASP1 LYSMD2 IRS1 USP6NL
IFIT5 TRANK1 RSRC2 KDM5B LGALS9 PML TNFAIP3 TWF1 TRIM14 SOCS3 PHACTR4 CNP PSMB9 BMPR1A ARRDC3 APOL2 LGALS3BP FLOT1 IFI16 GRHL2 LIPA ARHGEF38 CYP2J2 SERPINA1 CAST
CYTH1 CUL4B RASGRP3 BHLHE40 USF1 RNF19A RIPK1 TLK2 ST3GAL5 FOXA1 PLEKHA7 ADAR C5 LGALS8 BIRC2 ATP10A PARP14 ANKFY1 CHD9 SOCS1 HLA-F PHYKPL INSIG1 BNIP3 NFKBIZ
BTN3A3 PNPT1 TRAFD1 NBN CDK18 TRIM22 CPQ ID1 ITM2B TRIM25 FBXO6 DNAJA1 ETV6 RASSF5 RFX5 MAP3K5 CD38 PPM1K TNFSF13B RAB27B BAZ1A RAI14 MED25 SP1 GRIPAP1
LIFR RABGAP1 PRKAG2 MAP2K6 RNF149 LRP10 STS SLC7A8 SIDT1 OSBPL10 C1S PARP10 PIM2 TLR2 SERPING1 PARP8 BRD2 BCL2L13 MUC1 NMI CHD2 PHF11 PNRC2 BAIAP2L1 DUSP5
PTPRE GABRE BTN3A1 SNX6 SAMD9L FBXO34 ZNFX1 HSH2D TREX1 WHAMM ERBB3 CMPK2 DAB2IP WSB1 EHD4 GBP1 CD68 MX2 STC1 SDC1 IRF2BPL STARD5 PRKD2 TRIM56 PPL
RBPMS ISG15 SUSD6 TMEM140 SAMD9 PSMB8 ITGA3 TFPI USP18 LDLR ALDOC PNRC1 PRSS22 ARHGAP44 SEMA4B OAS2 TNC GPBP1 LRIG3 RTP4 CFH RNF19B FYTTD1 NDRG1 TNKS2
MAT2B STARD4 NT5C3A IFITM3 YEATS2 SLC4A4 OPTN ACBD3 C3 GTF2B RAI1 IRF9 N4BP2L2 NR3C1 TNFSF13 SHISA5 BTN2A1 LAP3 PLOD2 AZI2 KDM4A SIPA1L1 ZFAND5 AGRN HELZ2
RAB3GAP1 TMEM123 CA13 UBA7 CTSS DHX58 SP140L SMURF1 IRF7 BATF2 MOB3C CSF3R IFIT2 AMOTL2 INTS12 IFI6 GADD45B NR1D1 IL6ST ATP13A4 JADE2 SLC16A1 JUNB PARP12 CMTR1
PCGF5 AP1G2 DTX3L SPRY2 DPP9 ZFYVE26 OGFR CCDC6 ZBTB18 STX17 GLUL IFIT3 KIAA1217 PDLIM1 CLEC7A DCBLD1 EIF2AK2 FZD5 FAM20A APCDD1 KCNJ15 VEGFA OAS1 TRIM5 SLC16A3
C1RL NUAK2 SP100 RBBP6 TCIRG1 SLC46A2 NLRC5 STXBP1 DAPP1 IFIT1 SPATS2L AP5B1 NHSL3 LMO7 ELF3 ZBTB42 TTC38 BCL2L14 IER5L BAG3 BTC TSC22D1 CARD16 TDRD7 SMG7
CHD8 RSAD2 PIK3R3 MYO18A RABGAP1L OAS3 TRIM21 TAPBP TAB2 IRF1 RNF31 ELMO2 SPATA13 GMPR STAT2 EPSTI1 IRF2 FMR1 ARL5B IDO1 TMEM125 MICAL1 GOLM1 MT2A TGM2
PLSCR1 BAZ2A TIA1 FLNB RBM43 CCND3 NAPA ISG20 IFNGR2 SECTM1 SH3BGRL KAT2B CEACAM1 CTSC TXNIP ZMYND8 DYNLT1 AKAP8L IFNB1 KLF5 CLDN23 TOR1B GTPBP1 BLZF1 CCNL1
MYD88 PATL1 IFI35 SMAD3 ACSL1 CASP7 HLA-E NHLRC3 APOL6 CTNNBL1 ZC3HAV1 MOV10 ELF1 TNFSF10 TMX1 PARP9 ZBP1 NECAP1 CSRNP1 B3GNT6 UBALD2 NRP1 CASP4 ERAP1 GTPBP2
EPC1 SLFN5 PSMB10 MIDN CFI BLNK MARK2 N4BP1 DAPK2 P4HA1 STAT1 TJP3 SLC18B1 UBXN2A MKRN1 BCL6 TPBG VILL SCARB2 NXF1 PHF21A CHMP5 LDHA FEZ2 XAF1
KCNK5 GALNT3 TRIM38 IFITM1 TLE4 IL13RA1 CIMAP1B RNF114 SCNN1A PGK1 RNF213 CLK1 JAK2 LY6E RIGI GBP4 MYO1D C2 RRAGC SLC6A9 SLC25A28 KDM3A GADD45G ANKIB1 USP28
IFI27 AQP4 MLKL WDFY1 RGMB RBMS2 HERC6 CD274 DENND5A UNC93B1 NT5E CCSER2 DDX60L FNBP4 TMEM219 TOX3 CAPN5 SLC15A3 DRAM1 NUB1 ARID4B HERC5 ENDOD1 JAG1 AMBRA1
TYMP OASL NFKBIA YES1 IFI44L PCSK9 RUNX1 SERTAD3 KMT2E RNF43 TMEM63B GRINA USP25 TOP1 XRN1 ZRSR2 APOL1 CDK17 TSC22D4 IFI44 FNDC3A UBE2L6 MX1 C1R PARP3
DDX60 NEDD4L PARP4 ETV7 RBCK1 TLR3 SP110 TTC39B PTK2B SMIM14

Gene list: Top 500 up genes for SARS-CoV-2 infection 48 hpi in human alveolar organoids for GSE152586
Study: GSE152586
